GO term: lipoprotein biosynthetic process
Species: Bos taurus
Database: Gene Ontology annotations
Description: The chemical reactions and pathways resulting in the formation of any conjugated, water-soluble protein in which the covalently attached nonprotein group consists of a lipid or lipids.
Identifier: GO:0042158
Synonyms: lipoprotein anabolism; lipoprotein biosynthesis; lipoprotein formation; lipoprotein synthesis
Parent terms: is a macromolecule biosynthetic process; is a lipoprotein metabolic process
Child terms with annotated genes: protein lipidation (9)
Aspect: biological process
Evidence codes: IEA electronic annotation; ISS sequence or structural similarity

Genes annotated directly (1):
- APOE (apolipoprotein E): involved in, IEA; ISS

Further genes annotated to more specific terms (9):
CLIP3, GLUL, NMT1, NMT2, PPM1A, PPM1B, SELENOK, ZDHHC16, ZDHHC21
